Disease: peeling skin syndrome 4
Species: Homo sapiens
Database: Alliance of Genome Resources disease annotations
Description: A peeling skin syndrome that has material basis in homozygous mutation in the CSTA gene on chromosome 3q21.1.
Identifier: DOID:0070523
Synonyms: CSTA-RELATED CONDITION; exfoliative ichthyosis, autosomal recessive, IBS-like; exfoliative ichthyosis, autosomal recessive, ichthyosis bullosa of Siemens-like; ichthyosis bullosa of Siemens-like; PSS4
Parent terms: is a peeling skin syndrome
Evidence codes: IAGP association of genotype and phenotype

Associated genes (1):
- CSTA (cystatin A): implicated, IAGP
